Disease: Halperin-Birk syndrome
Species: Mus musculus
Database: Alliance of Genome Resources disease annotations
Description: A syndrome characterized by structural brain defects, spastic quadriplegia with multiple contractures, profound developmental delay, seizures, dysmorphism, cataract, and optic nerve atrophy that has material basis in homozygous mutation in the SEC31A gene on chromosome 4q21.22.
Identifier: DOID:0070539
Synonyms: HLBKS; NEDSOSB; neurodevelopmental disorder with spastic quadriplegia, optic atrophy, seizures, and structural brain anomalies; SEC31A-RELATED CONDITION
Parent terms: is a autosomal recessive disease; is a spastic quadriplegic cerebral palsy; is a epilepsy; is a syndrome; is a optic atrophy; is a Neurodevelopmental Disorders
Evidence codes: IEA electronic annotation

Associated genes (2):
- Sec31a (SEC31 homolog A, COPII coat complex component): implicated via orthology, IEA based on SEC31A (Hsa), Sec31 (Dme)
- Sec31b (SEC31 homolog B, COPII coat complex component): implicated via orthology, IEA based on Sec31 (Dme)
